myofibril
Danio rerio, Gene Ontology annotations

The contractile element of skeletal and cardiac muscle; a long, highly organized bundle of actin, myosin, and other proteins that contracts by a sliding filament mechanism.

Identifier: GO:0030016
Parent terms: is a contractile muscle fiber
Child terms with annotated genes: sarcomere (89); myofilament (18); costamere (1)
Aspect: cellular component
Evidence codes: IBA biological aspect of ancestor; IDA direct assay; IEA electronic annotation

Genes annotated directly (3):
- twf2b (twinfilin actin-binding protein 2b): is active in, IBA
- cisha (cytokine inducible SH2 containing protein a): is active in, IBA
- kbtbd13a (kelch repeat and BTB domain containing 13a): located in, IDA PMID:31671076

Genes annotated directly: located in, IEA (13):
- lmod1b (leiomodin 1b (smooth muscle))
- myh11b (myosin, heavy chain 11b, smooth muscle)
- myh7 (myosin heavy chain 7)
- myh7ba (myosin, heavy chain 7B, cardiac muscle, beta a)
- myh7bb (myosin, heavy chain 7B, cardiac muscle, beta b)
- myh7l (myosin heavy chain 7-like)
- myha (myosin, heavy chain a)
- myhb (myosin, heavy chain b)
- myhz1.1 (myosin, heavy polypeptide 1.1, skeletal muscle)
- myhz1.1l (myosin, heavy polypeptide 1.1, like)
- myhz1.2 (myosin, heavy polypeptide 1.2, skeletal muscle)
- myhz1.3 (myosin, heavy polypeptide 1.3, skeletal muscle)
- zgc:66156 (zgc:66156)

Further genes annotated to more specific terms (87):
- myom2a (myomesin 2a)
- ldb3b (LIM domain binding 3b)
- fhl1a (four and a half LIM domains 1a)
- tnnc2.1 (troponin C2, fast skeletal type, tandem duplicate 1)
- tnni2a.2 (troponin I type 2a (skeletal, fast), tandem duplicate 2)
- kcnn1b (potassium calcium-activated channel subfamily N member 1b)
- lmod1a (leiomodin 1a (smooth muscle))
- tnnt3b (troponin T type 3b (skeletal, fast))
- nexn (nexilin (F actin binding protein))
- pdlim3b (PDZ and LIM domain 3b)
- synpo2a (synaptopodin 2a)
- pdlim2 (PDZ and LIM domain 2 (mystique))
- sptbn4b (spectrin, beta, non-erythrocytic 4b)
- ttn.1 (titin, tandem duplicate 1)
- dctn4 (dynactin 4)
- tnni2a.1 (troponin I type 2a (skeletal, fast), tandem duplicate 1)
- klhl40a (kelch like family member 40a)
- ppp1r12a (protein phosphatase 1, regulatory subunit 12A)
- neb (nebulin)
- pdlim7 (PDZ and LIM domain 7)
- abraa (actin binding Rho activating protein a)
- synpo2b (synaptopodin 2b)
- tnni1d (troponin I, skeletal, slow d)
- lrrc39 (leucine rich repeat containing 39)
- polr2m (RNA polymerase II subunit M)
- casq1b (calsequestrin 1b)
- mtm1 (myotubularin 1)
- tnni2b.1 (troponin I type 2b (skeletal, fast), tandem duplicate 1)
- tnnt2e (troponin T2e, cardiac)
- obscna (obscurin, cytoskeletal calmodulin and titin-interacting RhoGEF a)
- klhl41b (kelch like family member 41b)
- myoz3a (myozenin 3a)
- kcnn2 (potassium calcium-activated channel subfamily N member 2)
- tnni1c (troponin I, skeletal, slow c)
- spega (striated muscle enriched protein kinase a)
- myoz1b (myozenin 1b)
- styxl2 (serine/threonine/tyrosine interacting like 2)
- unc45b (unc-45 myosin chaperone B)
- lims1 (LIM zinc finger domain containing 1)
- kcnn1a (potassium calcium-activated channel subfamily N member 1a)
- lmod2a (leiomodin 2 (cardiac) a)
- tnnt2b (troponin T type 2b (cardiac))
- klhl41a (kelch like family member 41a)
- wu:fc13h05 (wu:fc13h05)
- cavin4a (caveolae associated protein 4a)
- tnni2a.4 (troponin I type 2a (skeletal, fast), tandem duplicate 4)
- mybpha (myosin binding protein Ha)
- synpo2lb (synaptopodin 2-like b)
- synm (synemin, intermediate filament protein)
- lmod2b (leiomodin 2 (cardiac) b)
- smn1 (survival of motor neuron 1, telomeric)
- tnni1a (troponin I type 1a (skeletal, slow))
- mtmr12 (myotubularin related protein 12)
- dst (dystonin)
- tnni4b.1 (troponin I4b, tandem duplicate 1)
- pkd2 (polycystic kidney disease 2)
- myot (myotilin)
- tnnt3a (troponin T type 3a (skeletal, fast))
- syne1a (spectrin repeat containing, nuclear envelope 1a)
- syne1b (spectrin repeat containing, nuclear envelope 1b)
- mybpc2a (myosin binding protein Ca)
- pyroxd1 (pyridine nucleotide-disulphide oxidoreductase domain 1)
- gatad1 (GATA zinc finger domain containing 1)
- adprhl1 (ADP-ribosylhydrolase like 1)
- kcnn3 (potassium calcium-activated channel subfamily N member 3)
- myom1b (myomesin 1b)
- lmod3 (leiomodin 3 (fetal))
- smyd1a (SET and MYND domain containing 1a)
- bag3 (BAG cochaperone 3)
- casq1a (calsequestrin 1a)
- ryr1b (ryanodine receptor 1b (skeletal))
- nrap (nebulin-related anchoring protein)
- myom1a (myomesin 1a (skelemin))
- arhgef25a (Rho guanine nucleotide exchange factor 25a)
- tcap (titin-cap (telethonin))
- klhl40b (kelch like family member 40b)
- desma (desmin a)
- sptbn1 (spectrin, beta, non-erythrocytic 1)
- mybpc2b (myosin binding protein Cb)
- ccdc141 (coiled-coil domain containing 141)
- myoz2b (myozenin 2b)
- fermt2 (FERM domain containing kindlin 2)
- cbfb (core-binding factor subunit beta)
- tnni4a (troponin I4a)
- si:dkey-29b11.3 (si:dkey-29b11.3)
- ldb3a (LIM domain binding 3a)
- palld (palladin, cytoskeletal associated protein)
